Gene set: FYTTD1
Species: Homo sapiens
Database: Enrichr library BioPlex 2017
Set type: proteins that physically interact with the named protein or belong to its complex
Resource: http://bioplex.hms.harvard.edu/

Genes (31):
- C12orf75 (chromosome 12 open reading frame 75)
- CCNYL1 (cyclin Y like 1)
- CHTOP (chromatin target of PRMT1)
- EEPD1 (endonuclease/exonuclease/phosphatase family domain containing 1)
- ERICH5 (glutamate rich 5)
- GNAQ (G protein subunit alpha q)
- GNAZ (G protein subunit alpha z)
- GNG10 (G protein subunit gamma 10)
- GNG5 (G protein subunit gamma 5)
- H1-4 (H1.4 linker histone, cluster member)
- LASP1 (LIM and SH3 protein 1)
- NKAPD1 (NKAP domain containing 1)
- NOL12 (nucleolar protein 12)
- NOP53 (NOP53 ribosome biogenesis factor)
- NXF2 (nuclear RNA export factor 2)
- PALM (paralemmin)
- PLS1 (plastin 1)
- PMVK (phosphomevalonate kinase)
- PNN (pinin, desmosome associated protein)
- PRRC1 (proline rich coiled-coil 1)
- PTPRG (protein tyrosine phosphatase receptor type G)
- RPL10A (ribosomal protein L10a)
- RPL14 (ribosomal protein L14)
- RPL37A (ribosomal protein L37a)
- RPL6 (ribosomal protein L6)
- SARNP (SAP domain containing ribonucleoprotein)
- SRC (SRC proto-oncogene, non-receptor tyrosine kinase)
- TRIOBP (TRIO and F-actin binding protein)
- UBA6 (ubiquitin like modifier activating enzyme 6)
- XRCC4 (X-ray repair cross complementing 4)
- ZNRD2 (zinc ribbon domain containing 2)
